# spermatogenic failure 62

Organism: Caenorhabditis elegans
Source: Alliance of Genome Resources disease annotations
Evidence codes: IEA electronic annotation

A spermatogenic failure that is characterized by male infertility due to nonobstructive azoospermia with complete metaphase arrest at the spermatocyte stage that has material basis in homozygous or compound heterozygous mutation in the RNF212 gene on chromosome 4p16.3.

Associated genes (3):
- zhp-2 (Zip homologous protein 2): implicated via orthology, IEA based on RNF212 (Hsa)
- zhp-4 (Zip homologous protein 4): implicated via orthology, IEA based on RNF212 (Hsa)
- zhp-1 (Zip homologous protein 1): implicated via orthology, IEA based on RNF212 (Hsa)

Identifier: DOID:0112351
Synonyms: SPGF62
Parent terms: is a autosomal recessive disease; is a spermatogenic failure; is a azoospermia
